PE(20:3(8Z,11Z,14Z)/18:3(6Z,9Z,12Z))
Homo sapiens, Harmonizome dataset HMDB Metabolites of Enzymes

Link: http://www.hmdb.ca/metabolites/HMDB09358
Set type: metabolite
Association: protein-metabolite associations by manual literature curation
Measurement: association by literature curation

Genes (42):
ABHD4, ATP10A, ATP10B, ATP10D, ATP11A, ATP11B, ATP11C, ATP8A1, ATP8A2, ATP8B1, ATP8B2, ATP8B3, ATP8B4, ATP9A, CEPT1, NAPEPLD, PEBP1, PEBP4, PEMT, PISD, PLA2G10, PLA2G12B, PLA2G1B, PLA2G2D, PLA2G2E,
PLA2G2F, PLA2G3, PLA2G4A, PLA2G4B, PLA2G5, PLA2G6, PLD1, PLD2, PLD3, PLD4, PLSCR1, PLSCR2, PLSCR3, PLSCR4, PLSCR5, PLTP, SELENOI
